Organism: Homo sapiens
Source: Enrichr library Virus-Host PPI P-HIPSTer 2020
Set type: human proteins that interact, or are predicted to interact, with a virus or viral protein
Resource: http://phipster.org/

Genes (40):
- APP (amyloid beta precursor protein)
- AR (androgen receptor)
- ARL1 (ARF like GTPase 1)
- BAG3 (BAG cochaperone 3)
- BRCA1 (BRCA1 DNA repair associated)
- CALM1 (calmodulin 1)
- CBL (Cbl proto-oncogene)
- CDK2 (cyclin dependent kinase 2)
- CLTC (clathrin heavy chain)
- CREB3L1 (cAMP responsive element binding protein 3 like 1)
- CSNK2A1 (casein kinase 2 alpha 1)
- CTNNB1 (catenin beta 1)
- CUL1 (cullin 1)
- ESR1 (estrogen receptor 1)
- EZR (ezrin)
- GSK3B (glycogen synthase kinase 3 beta)
- HSPA4 (heat shock protein family A (Hsp70) member 4)
- HSPA5 (heat shock protein family A (Hsp70) member 5)
- HSPA8 (heat shock protein family A (Hsp70) member 8)
- KCNG1 (potassium voltage-gated channel modifier subfamily G member 1)
- MSN (moesin)
- NCOR1 (nuclear receptor corepressor 1)
- PIK3R1 (phosphoinositide-3-kinase regulatory subunit 1)
- PSMD1 (proteasome 26S subunit, non-ATPase 1)
- PXN (paxillin)
- RARA (retinoic acid receptor alpha)
- RPL13 (ribosomal protein L13)
- SFN (stratifin)
- SNX6 (sorting nexin 6)
- STAT1 (signal transducer and activator of transcription 1)
- STAT3 (signal transducer and activator of transcription 3)
- TNNI1 (troponin I1, slow skeletal type)
- VARS1 (valyl-tRNA synthetase 1)
- YWHAB (tyrosine 3-monooxygenase/tryptophan 5-monooxygenase activation protein beta)
- YWHAE (tyrosine 3-monooxygenase/tryptophan 5-monooxygenase activation protein epsilon)
- YWHAG (tyrosine 3-monooxygenase/tryptophan 5-monooxygenase activation protein gamma)
- YWHAH (tyrosine 3-monooxygenase/tryptophan 5-monooxygenase activation protein eta)
- YWHAQ (tyrosine 3-monooxygenase/tryptophan 5-monooxygenase activation protein theta)
- YWHAZ (tyrosine 3-monooxygenase/tryptophan 5-monooxygenase activation protein zeta)
- ZNF263 (zinc finger protein 263)

Set: Powassan virus core protein C
